Staphylococcus aureus subsp. aureus MRSA252: curated Gene Ontology annotations
Source: UniProt-GOA
Evidence codes: EXP inferred from experiment; IDA direct assay; IPI physical interaction; ISS sequence or structural similarity

(S)-2-(5-amino-1-(5-phospho-D-ribosyl)imidazole-4-carboxamido) succinate lyase (fumarate-forming) activity (molecular function, GO:0070626)
- purB (Adenylosuccinate lyase): enables, ISS

2-methylisocitrate dehydratase activity (molecular function, GO:0047456)
- acnA (Aconitate hydratase A): enables, ISS

3'-5' DNA helicase activity (molecular function, GO:0043138)
- recG (ATP-dependent DNA helicase RecG): enables, ISS

3-oxoacyl-[acyl-carrier-protein] reductase (NADPH) activity (molecular function, GO:0004316)
- fabG (3-oxoacyl-[acyl-carrier-protein] reductase FabG): enables, ISS

3-oxoacyl-[acyl-carrier-protein] synthase activity (molecular function, GO:0004315)
- fabF (3-oxoacyl-[acyl-carrier-protein] synthase 2): enables, ISS

4 iron, 4 sulfur cluster binding (molecular function, GO:0051539)
- acnA: enables, ISS

4,4'-diapophytoene desaturase (4,4'-diaponeurosporene-forming) activity (molecular function, GO:0102223)
- crtN (4,4'-diapophytoene desaturase (4,4'-diaponeurosporene-forming)): enables, ISS

ABC-type nickel transporter activity (molecular function, GO:0015413)
- nikE (Nickel import system ATP-binding protein NikE): enables, ISS
- nikD (Nickel import system ATP-binding protein NikD): enables, ISS

ATP hydrolysis activity (molecular function, GO:0016887)
- recG: enables, ISS

ATP-dependent diacylglycerol kinase activity (molecular function, GO:0004143)
- dagK (Diacylglycerol kinase): enables, EXP PMID:18611377

D-alanine:2-oxoglutarate transaminase activity (molecular function, GO:0047810)
- dat (D-alanine aminotransferase): enables, ISS

DNA-binding transcription activator activity, RNA polymerase II-specific (molecular function, GO:0001228)
- vraC (Transcriptional regulator VraC): enables, ISS

L-glutamate dehydrogenase (NAD+) activity (molecular function, GO:0004352)
- gluD (NAD-specific glutamate dehydrogenase): enables, ISS

N-acetylneuraminate lyase activity (molecular function, GO:0008747)
- nanA (N-acetylneuraminate lyase): enables, EXP PMID:23519810

N6-(1,2-dicarboxyethyl)AMP AMP-lyase (fumarate-forming) activity (molecular function, GO:0004018)
- purB: enables, ISS

NAD binding (molecular function, GO:0051287)
- gapA2 (Glyceraldehyde-3-phosphate dehydrogenase 2): enables, ISS
- gapA1 (Glyceraldehyde-3-phosphate dehydrogenase 1): enables, IDA PMID:20620151

NADH dehydrogenase (quinone) (non-electrogenic) activity (molecular function, GO:0050136)
- SAR0903 (Type II NADH:quinone oxidoreductase): enables, ISS

NADH-dependent peroxiredoxin activity (molecular function, GO:0102039)
- ahpC (Alkyl hydroperoxide reductase C): enables, ISS

NADP binding (molecular function, GO:0050661)
- fabI (Enoyl-[acyl-carrier-protein] reductase [NADPH] FabI): enables, IDA PMID:19768684
- fabG: enables, ISS

P-type cadmium transporter activity (molecular function, GO:0008551)
- cadA (Probable cadmium-transporting ATPase): enables, ISS

S-methyl-5-thioadenosine phosphorylase activity (molecular function, GO:0017061)
- pgeF (Peptidoglycan editing factor PgeF): enables, ISS

aconitate hydratase activity (molecular function, GO:0003994)
- acnA: enables, ISS

acyltransferase activity, transferring groups other than amino-acyl groups (molecular function, GO:0016747)
- SAR1027 (Putative acetyltransferase SAR1027): enables, ISS

adenosine deaminase activity (molecular function, GO:0004000)
- pgeF: enables, ISS

arginase activity (molecular function, GO:0004053)
- arg (Arginase): enables, ISS

dihydrolipoyllysine-residue succinyltransferase activity (molecular function, GO:0004149)
- odhB (Dihydrolipoyllysine-residue succinyltransferase component of 2-oxoglutarate dehydrogenase complex): enables, ISS

enoyl-[acyl-carrier-protein] reductase (NADH) activity (molecular function, GO:0004318)
- fabI: enables, ISS

formate C-acetyltransferase activity (molecular function, GO:0008861)
- pflB (Formate acetyltransferase): enables, ISS

glutamate racemase activity (molecular function, GO:0008881)
- murI (Glutamate racemase): enables, EXP PMID:17568739

glutamine synthetase activity (molecular function, GO:0004356)
- glnA (Glutamine synthetase): enables, ISS

glyceraldehyde-3-phosphate dehydrogenase (NAD+) (phosphorylating) activity (molecular function, GO:0004365)
- gapA2: enables, ISS
- gapA1: enables, IDA PMID:20620151

glycerol kinase activity (molecular function, GO:0004370)
- glpK (Glycerol kinase): enables, ISS

glycine-tRNA ligase activity (molecular function, GO:0004820)
- glyQS (Glycine--tRNA ligase): enables, ISS

guanine phosphoribosyltransferase activity (molecular function, GO:0052657)
- hpt (Hypoxanthine-guanine phosphoribosyltransferase): enables, ISS

hypoxanthine phosphoribosyltransferase activity (molecular function, GO:0004422)
- hpt: enables, ISS

identical protein binding (molecular function, GO:0042802)
- dagK: enables, IPI with UniProtKB:Q6GFF9 PMID:18611377
- rnj2 (Ribonuclease J 2): enables, IPI with UniProtKB:Q6GHG0 PMID:21764917
- fabI: enables, IPI with UniProtKB:Q6GI75 PMID:19768684
- murI: enables, IPI with UniProtKB:Q6GHT5 PMID:17568739

isocitrate dehydrogenase (NADP+) activity (molecular function, GO:0004450)
- icd (Isocitrate dehydrogenase [NADP]): enables, ISS

mRNA 3'-UTR binding (molecular function, GO:0003730)
- acnA: enables, ISS

mRNA binding (molecular function, GO:0003729)
- acnA: enables, ISS

manganese ion binding (molecular function, GO:0030145)
- SAR1836 (Mn(2+)-dependent dipeptidase SAR1836): enables, ISS

metallodipeptidase activity (molecular function, GO:0070573)
- SAR1836: enables, ISS

peptidoglycan cross-bridge peptide endopeptidase activity (molecular function, GO:0061787)
- lytM (Glycyl-glycine endopeptidase LytM): enables, ISS

phosphatidate cytidylyltransferase activity (molecular function, GO:0004605)
- cdsA (Phosphatidate cytidylyltransferase): enables, ISS

phosphoenolpyruvate-protein phosphotransferase activity (molecular function, GO:0008965)
- ptsI (Phosphoenolpyruvate-protein phosphotransferase): enables, ISS

proline:sodium symporter activity (molecular function, GO:0005298)
- putP (Sodium/proline symporter): enables, ISS

protein binding (molecular function, GO:0005515)
- ftsA (Cell division protein FtsA): enables, IPI with UniProtKB:Q6GHP9 PMID:24746687
- rnj1 (Ribonuclease J 1): enables, IPI with UniProtKB:Q6GHG0 PMID:21764917
- ftsZ (Cell division protein FtsZ): enables, IPI with UniProtKB:Q6GHQ0 PMID:24746687
- rnj2: enables, IPI with UniProtKB:Q6GHZ6 PMID:21764917

protein dimerization activity (molecular function, GO:0046983)
- glyQS: enables, ISS

protein histidine kinase activity (molecular function, GO:0004673)
- lytS (Sensor histidine kinase/phosphatase LytS): enables, ISS
- walK (Sensor protein kinase WalK): enables, ISS
- vraS (Sensor protein VraS): enables, ISS

protein tyrosine phosphatase activity (molecular function, GO:0004725)
- ptpA (Low molecular weight protein-tyrosine-phosphatase PtpA): enables, ISS

pyridoxal phosphate binding (molecular function, GO:0030170)
- dat: enables, ISS

succinyl-diaminopimelate desuccinylase activity (molecular function, GO:0009014)
- dapE (Succinyl-diaminopimelate desuccinylase): enables, ISS

superoxide dismutase activity (molecular function, GO:0004784)
- sodA (Superoxide dismutase [Mn/Fe] 1): enables, ISS
- sodM (Superoxide dismutase [Mn/Fe] 2): enables, ISS

tRNA dihydrouridine synthase activity (molecular function, GO:0017150)
- dus (Probable tRNA-dihydrouridine synthase): enables, ISS

thiaminase activity (molecular function, GO:0050334)
- tenA (Aminopyrimidine aminohydrolase): enables, EXP PMID:24311574

type I site-specific deoxyribonuclease activity (molecular function, GO:0009035)
- hsdR (Type I restriction enzyme SauMRSORF196P endonuclease subunit): enables, ISS

zinc ion binding (molecular function, GO:0008270)
- SAR1836: NOT enables, ISS
- dapE: enables, ISS

cell septum (cellular component, GO:0030428)
- lyrA (Lysostaphin resistance protein A): located in, ISS

cytoplasm (cellular component, GO:0005737)
- glnA: located in, ISS
- ahpC: located in, ISS
- pflB: located in, ISS
- esaB (Type VII secretion system accessory factor EsaB): located in, ISS
- dnaN (Beta sliding clamp): located in, ISS

extracellular region (cellular component, GO:0005576)
- sspP (Staphopain A): located in, ISS
- esxA (Type VII secretion system extracellular protein A): located in, ISS
- sbi (Immunoglobulin-binding protein Sbi): located in, ISS
- fib (Fibrinogen-binding protein): located in, ISS
- ptpA: located in, ISS

plasma membrane (cellular component, GO:0005886)
- cadA: located in, ISS
- essB (Type VII secretion system protein EssB): located in, ISS
- esaA (Type VII secretion system accessory factor EsaA): located in, ISS
- essA (ESAT-6 secretion machinery protein EssA): located in, ISS
- sbi: located in, ISS
- lyrA: located in, ISS
- essC (Type VII secretion system protein EssC): located in, ISS
- ltaA (Proton-coupled antiporter flippase LtaA): located in, ISS
- SAR0903: located in, ISS
- lacE (PTS system lactose-specific EIICB component): located in, ISS

D-amino acid catabolic process (biological process, GO:0019478)
- dat: involved in, ISS

L-lysine biosynthetic process (biological process, GO:0009085)
- dapE: involved in, ISS

L-threonine metabolic process (biological process, GO:0006566)
- ilvA (L-threonine dehydratase biosynthetic IlvA): involved in, ISS

amino acid metabolic process (biological process, GO:0006520)
- gluD: involved in, ISS

cell redox homeostasis (biological process, GO:0045454)
- SAR1441 (Bacilliredoxin SAR1441): involved in, ISS
- SAR1592 (Bacilliredoxin SAR1592): involved in, ISS

cytolysis (biological process, GO:0019835)
- lytM: involved in, ISS

fatty acid elongation (biological process, GO:0030497)
- fabI: involved in, ISS
- fabG: involved in, ISS

glycerol metabolic process (biological process, GO:0006071)
- glpK: involved in, ISS

obsolete D-amino acid biosynthetic process (biological process, GO:0046437)
- dat: involved in, ISS

peptidoglycan catabolic process (biological process, GO:0009253)
- isaA (Probable transglycosylase IsaA): involved in, ISS
- sceD (Probable transglycosylase SceD): involved in, ISS

peptidoglycan-based cell wall organization (biological process, GO:0031504)
- lytM: involved in, ISS

positive regulation of transcription by RNA polymerase II (biological process, GO:0045944)
- vraC: involved in, ISS

propionate catabolic process (biological process, GO:0019543)
- acnA: involved in, ISS

tricarboxylic acid cycle (biological process, GO:0006099)
- acnA: involved in, ISS
